# Etv2 (ets variant 2)

Organism: Mus musculus
Source: ChIP-Atlas target genes
Method: ChIP-seq peaks within 1 kb of the transcription start site, averaged over public experiments; at most 1,000 genes are listed

Genes ranked by mean peak score (1000):
Arpc2, Rac1, Dynlt2a2, Dynlt2a3, Tcte3, Ermardl1, Ermardl2, Itgb1, Cops7a, Caprin2, Sowahc, Septin10, Hjurp, A730008H23Rik, Ermard, Zfp623, Thumpd3, Zfp943, Zfp942, Appl2, Gabpb1, Tsnax, Noc2l, Prkag1, Vcf1,
Mtnap1, Trip12, Fbxo36, Sptlc2, Sfi1, Amz2, Mogs, Tatdn1, Ndufb9, Psma6, Setd5, Lonp2, Myl12a, Zfp865, Sh3gl1, Zfp568, Cep41, Mapk1ip1l, Cltc, Sec61a1, Gm2237, H3f3b, Kif3b, Elf2, E2f4,
Zc3h7b, Zyx, Pomp, Exoc5, Ap5m1, Dus3l, Bax, C330018D20Rik, Senp1, Pfkm, Slc5a6, Atraid, Dclre1b, Ap4b1, Hnrnpf, Ublcp1, Tut7, Rsph3a, Zfp868, Klhl17, Abcf1, Rapgef3, Ap1b1, Tada3, Arpc4,
Prkab1, Ythdf3, Clint1, Rnps1, Avl9, Spata33, Chmp1a, Prepl, Camkmt, Epn1, Git2, Mlycd, Zeb2, Tgif2, Usp4, Trim39, Ykt6, Prdm4, Ncdn, AU040320, Brd4, Noazfp, Champ1, Slc39a13, Ska3,
Mrpl57, Pfn1, Myl12b, Prkce, Itm2b, Arfip1, Sec31a, Mgat1, Sfr1, Rars1, Hps5, Gtf2h1, Adrm1, Mcl1, Gm5617, Khdc4, Gnpat, Fsaf1, Exosc10, Zfp787, Ep400, Ssbp1, Asap1, Med10, Wipi2,
Echdc1, Mettl6, Eaf1, Wdr27, 1600012H06Rik, Tgfbr2, Cdk9, Rmi1, Hnrnpk, Tm9sf2, Zc3h11a, Zbed6, Sft2d1, Skic2, Nelfe, Mms22l, Sdhaf2, Cpsf7, Gm27021, Emc8, Cox4i1, Fnta, Ep300, Smim15, Puf60,
Rpsa, Pigw, Myo19, Ttpal, Zfp384, Ccar2, Arcn1, Tbpl1, Ywhab, Hmgxb3, Usp33, Shoc2, Bbip1, Pex2, Ccdc124, Ctdp1, Itgav, Acbd3, Nek11, Aste1, Slc25a16, Rfesd, Spopl, Zzz3, M6pr,
Scrib, Lsm2, Ppm1g, Mtmr14, Ccm2, Ilrun, Psmd12, Cant1, Top3b, Cyb5r3, Lamtor3, Pcyt1a, D030056L22Rik, Gtf2ird2, Erdr1x, Mterf1b, Pmpca, Entr1, Pgs1, Kbtbd2, Spg7, Mterf1a, Kin, Fubp1, Dnajb4,
Atp5f1c, Cttn, Klhdc8b, Ccdc71, Hmgb2, Tpm3, Nufip2, Sgpl1, Tbk1, Dhrs11, Mff, Pias2, Kdm5a, Pwwp3a, Serp1, Fam32a, Eif2a, Cdc34, Ppp2cb, Arhgef1, Akap10, Kansl2, Rai14, Fubp3, Taf9,
Rad17, Ak6, Arl15, Abcd3, Arhgdia, Actr3, Skil, Rnaseh2b, Rpl37, Wasl, Tusc3, Lyset, Moap1, Phb2, Emg1, Rer1, Morn1, Rmnd1, Dcph1, Atxn2l, Ube3c, Rpia, Vamp3, Smc6, Ivns1abp,
Gen1, Slc22a15, Pacs1, Lyrm2, Zbtb2, Ddx59, Gm3739, Med17, Ccdc50, Elk4, Ccnl1, Tprkb, Nat8f1, Ubac2, Zcrb1, Trim41, Pphln1, 2410002F23Rik, Slc25a32, Dcaf13, Ark2n, Ptpn2, Arf1, Gpatch2l, Zfp740,
Pear1, Minpp1, Tmem179b, Letmd1, Ppp1r10, Mrps18b, Recql, Golt1b, Ltbr, Polg, Gm3636, Fbxo22, Slx1b, Bola2, Ifnar1, Mtmr2, Cyb5r4, U2af2, Ddx39b, Sec24a, Cyfip1, Gm3752, Plaa, Prpf19, Otud7b,
Top2b, Gnpnat1, Btf3, Shprh, Atxn7l3b, Actr2, P2rx4, Stpg2, Arfgap1, Tm9sf3, Cbfb, Fancc, Tomt, Lamtor1, Usp34, Xpo6, Slc35a1, Eogt, Ncbp2, Ncbp2as2, Osbpl2, Arpc5l, Arf3, Rmdn2, Rexo1,
Mrpl10, Lrrc46, Vars1, D17H6S56E-5, Zbtb7b, Qng1, Ppp1ca, Zbtb9, Arid3b, Polr2m, Dbnl, Prdm15, Ptbp1, Spata17, Gpatch2, Slc61a1, Scand1, Cnbd2, Ahi1, Utp4, Derpc, Chtf8, Mthfd1l, Ywhaz, Fam135a,
Ggact, Nfat5, Ss18, Smg7, Syde1, Slx9, Mllt11, Cdc42se1, Uso1, Inpp5k, G3bp2, Osbpl8, Tigd2, Dusp11, Per2, Myo1b, Trmt10a, Mttp, Utp3, Gabpa, Atp5pf, Tmem198b, Dzip3, Dnajc14, Cip2a,
Fbxw2, Zfp62, Iba57, Vma12, Poldip2, Aspscr1, Gosr2, Tbc1d10c, Nf1, Txndc5, Trappc6b, Llph, Keap1, Clk3, Tmem9b, Sbno2, Smarcad1, Phf1, Mtx2, Mios, Birc6, Ktn1, Ostm1, Sspn, Ap3b1,
Arhgef5, Srp9, Ppp1r16a, Tial1, Rala, Sp3, Ttll4, Cdc50a, Rara, Nras, Zc3h18, Ppp1r15b, Exosc3, Atg5, Dpp8, Tsr3, Gnptg, Rnpc3, Lrch3, Fkbp1a, Papola, Pomk, Ccdc9, Rapgef6, Cnpy3,
Vhl, Surf4, Stkld1, Mkrn1, Pik3ca, Dars1, Trmt11, Zfp553, Med7, Gfpt1, Det1, 0610030E20Rik, Zc3h15, Tex10, Synj2bp, S2bpcox16, Atxn10, Yrdc, 1110065P20Rik, Stam2, R3hdm2, Lsm1, Bag4, Stk4, Washc1,
Cap1, Mnt, Nol12, Gar1, Tmem154, Slain2, Nme1, Rictor, Dguok, Smndc1, Agl, Dnai4, Mier1, Thap1, Rhbdd1, Dot1l, Natd1, Stat6, Slc35b3, Vps37b, Rgp1, Gba2, Chd9, Mlf2, Vta1,
Patl1, Tpm1, Dvl3, Nfkbil1, Atp6v1g2, Eif2s1, Atp6v1d, Zfp275, Rpn2, Mroh8, Clcn4, Krcc1, Endov, Dnttip1, Wdr26, Mrpl52, Snrpd1, Pofut2, Khdrbs1, Bcdin3d, Smarca4, Acsl1, Daxx, Vps26c, Ints13,
Fgfr1op2, Dr1, Hemk2, Fam91a1, Hip1, Nr2c2, Tfam, Supt4a, Cox20, Rnf214, Pcsk7, Zfp24, Zswim8, Rsph3b, Mdm2, Ube2q1, Jrk, Etv6, N4bp2l2, Kat5, Tmem260, Trpc4ap, Rbks, Babam2, Stau1,
Ttc14, Stard3, Tmx1, Trmt6, Mcm8, Ubxn1, Wdr45b, Srsf4, Rpl27, Diaph1, Exd2, Eif5a, Chmp3, Ddx46, Mief1, Csnk1a1, Coro1b, Calm3, Rnf139, Exoc1, Gmip, Mob4, Abhd18, Mlx, Rela,
Plec, Yes1, Ube2n, Bcl7b, Dhx15, Zfp316, Hsp90ab1, Mettl25b, Isg20l2, Zfp869, Fer, Pam, Phc1, Zkscan6, Gatad2a, Srsf7, Rhot2, Ift88, Taf12, Pigm, Rps16, Tspan9, Hspa4, Dnajc10, Dhx36,
Csgalnact2, Bmp1, Terf2, Seh1l, Zfp959, P4hb, Dicer1, Wdhd1, Socs4, Mdm4, Srpra, Foxred1, Pih1d2, Nkapd1, Setd6, Mon2, Nfx1, Wbp1l, Lsm4, Srek1, Hccs, Gm15246, Akap7, Ywhae, Vps4b,
Ppib, Leprotl1, Mocs3, Dpm1, Szt2, Med8, Ahsa2, Pigx, Cep19, Ehbp1l1, Tpt1, Atg16l1, Pik3r2, Atp2c1, Chmp6, Tsg101, Fchsd2, Ccnt2, Golm2, Eif4e2, Mmaa, Cyth2, Ankrd44, Asb1, Sp2,
Rchy1, Pot1a, Tspan4, Ramac, Orc4, Mbd5, Zfp213, Tln1, Creb3, Marchf7, Lrriq3, Fpgt, B230219D22Rik, Dap3, Zfp335, Pramel12, Arglu1, Grb2, Agpat2, Hspe1, Hspd1, Fam204a, Donson, Fbxo11, Bloc1s2,
Aven, Zfp422, Wdr4, Morf4l2, Ercc6l2, Terf1, Sirt7, Extl3, Zfc3h1, Ppan, Usp38, Ndfip2, Spg11, Lats2, Rrbp1, Zgpat, Arfrp1, Ddx50, 2310011J03Rik, Ebag9, Tbc1d5, Plekhh1, Bcl2l13, Cyren, Psmb4,
Cdkn2aip, Lrrc47, Sde2, Nyx, Adamts10, Rabgef1, Snrpb, Ppid, Med30, Zfp119a, Hlcs, Zfp7, Spcs3, Thap2, Twf1, Exosc6, Nedd1, Slc25a5, Golph3, Cd2ap, Cstf2, Slc35b2, Tfcp2, Stmp1, Xpo5,
Polh, Abi1, Ube3b, Kctd10, Rab7, Tmem62, Tbck, Aimp1, Ambra1, Zfp407, Tbc1d2, Ppdpf, Ptpn11, Exoc2, Msh6, Rcc1l, Glrx5, Clptm1l, Hnrnpa3, Sppl2a, Itpripl2, Cep85l, Ikbkb, Zfp433, Scyl3,
Gm32687, Prkar1a, Insig2, Prps1l3, Mipol1, Wdfy2, Tmem185b, Zfp706, Adck2, Pafah1b2, Eif5a2, Riok1, Cage1, Aggf1, Pcbp1, Bag6, Uggt2, Cog3, Zgrf1, Larp7, Gm3488, Kmt5b, Cep83, Rap1b, Prep,
Snx4, Serinc5, Rbsn, Ccdc126, Cfap97, Lig4, Gtf3c4, Ddx31, Plekhg3, Etfrf1, Dnai7, Actl6a, Med14, Msantd2, Drosha, 6030458C11Rik, Stub1, Micall1, Pdap1, Hnrnpd, Bud31, Tmed7, Eif1a, Rab11b, Rexo5,
Eri2, Bzw1, Ccny, Nip7, Cog8, Eif3h, Ano6, Shisa5, Gm3667, Atf1, Hnrnpa0, Tubg1, Retreg3, Elof1, Zfp512b, Hcfc1, Phf7, Bap1, Golga5, Smarcc1, Wdr43, Pank2, Csnk1g2, Arf4, Mapre1,
Gm10406, Resf1, Rars2, Orc3, Eif4a3, Sccpdh, Trim11, Eif4g1, Sec63, Rpl10a, Zbtb17, Mak16, Zfp143, Luc7l, Itpr3, Tmem250, Mcm9, Trmu, Bcl10, Ergic3, 6430550D23Rik, Ankrd12, Tsr1, Rest, Snx3,
Atad1, Cox8a, Tmem198, Chpf, Ciao2b, Rps19, Dusp5, Tjp1, Traf2, Rps17, Stx12, Brd7, Brwd1, Trmt2a, Ranbp1, Smc5, Ncbp3, Cc2d1b, Tbrg4, Arl8b, Eif3m, Ctnna1, Yipf3, Rps6, Polr1c,
Plpp6, Spata6l, Tbc1d15, Eif3e, Usf1, Mysm1, Galnt10, Tasor, Saal1, Slc36a1, Jak1, Gm3005, Ubl7, Tbx15, Taf10, Mapk8, Ctsh, Ogfr, Crlf3, Exoc3, Eif4a1, Sgsm2, Zdhhc13, Mfsd8, Mon1b,
Bnip3l, Tmem39a, Ggnbp2, Arih2, Hhat, Lasp1, Ccnh, Rpl11, Casp6, Micu2, Frg2f1, Foxj3, Rab24, Prelid1, Stx6, Gale, Zfp687, Ctbp1, Tmem234, Eif3i, Rpl36, Ubr1, Rasa1, Zfp105, Gnai3,
Asxl2, Snrpe, Rab11fip2, Thada, Kti12, Sco1, Adprm, Ttf1, Slc25a46, Dpy19l3, Cct8, Timmdc1, Gpank1, Csnk2b, Celf1, Bcl2l1, Sh2b3, Hgs, Arl16, Ddx19b, Cfap20, Pdlim5, Rnls, Sart3, Ppm1a,
Tnks2, Spink10, Fbxo38, Peak1, Malsu1, Hmg20a, Traf7, Rassf1, Pdcd2, Leprot, Tpp2, Zfp641, Dnajc1, Bcl2l2, Utp15, Ovca2, Creld2, Ankra2, Alg12, Pnrc1, Iscu, Grk5, Azin1, Urb2, Taf5l,
Crebrf, Bloc1s6, Adam10, Xpnpep1, Slc12a4, Dlst, Ube2f, Lztfl1, Zc3h7a, Slc39a11, Irf2, Pigf, Cript, S100a3, Mettl23, Tnrc6c, Apc, Pole4, Stk24, Sh3glb1, Zfp622, Tmem161b, Prkacb, Frmd6, Calm2,
Snu13, Slc30a7, Extl2, Fosl1, Ptpn1, Cog1, Fth1, Tmem192, Plekhm1, Ap1m1, Spry2, Erbin, Cyrib, Thoc5, Ippk, Pgghg, Tlnrd1, Mesd, Lypla2, Usp28, Sart1, Entpd4b, Entpd4, Dhps, Ctdsp2
